Set: SACS-AS1
Species: Homo sapiens
Database: Enrichr library lncHUB lncRNA Co-Expression
Set type: genes whose expression correlates most with the named gene across public RNA-seq samples
Resource: https://amp.pharm.mssm.edu/lnchub/

Genes (100):
AEN AKAP3 ANHX ATP11C BEND3 C19orf85 C1orf146 CLEC4D CLEC6A CPEB1 DAZL DCAF4L1 DCAF4L2 DDX4 DDX43 DMRT1 ELAVL2 ELOVL6 ERCC6L ERVW-1 FAM124B GARIN1B GDPD4 GIP GPHA2
HDGFL1 HERC5 HYAL4 IGSF5 IL12B IQCF1 IQCF5 KHDC3L L1TD1 LUZP4 MAGEB1 MKRN1 MMP25 MSH2 MYBL2 NANOG NANOGP8 NANOS3 NLRP9 NR6A1 OOEP PHC1 PHTF2 PIM2 PIWIL1
PIWIL2 POU5F1 POU5F1B PRR23A PTPN12 RBMXL2 RBMXL3 REC114 RNF17 RPL10L SALL4 SLC2A14 SLC66A3 SOCS4 SPATA22 SPMIP9 TBPL2 TCL1A TCL1B TDRD10 TPTE TSPY1 TSPY10 TSPY2 TSPY3
TSPY4 TSPY8 TSPY9 TSPYL6 UNG USP6 VENTX VRTN WDHD1 WDR62 ZAN ZBTB39 ZFP42 ZNF492 ZNF534 ZNF578 ZNF676 ZNF705B ZNF705D ZNF705G ZNF716 ZNF728 ZNF729 ZNF98 ZNF99
